Thiolester hydrolases (SHYD)
Drosophila melanogaster, FlyBase gene groups

Identifier: FBgg0001537
Parent terms: subgroup of Ester bond hydrolases (EBH)
Child terms with annotated genes: Unclassified thiolester hydrolases (SHYD-U) (2); Palmitoyl-(protein) hydrolases (PHYD) (5); Acyl-coa hydrolases (CHYD) (9)

Unclassified thiolester hydrolases (SHYD-U) (2):
- CG4390 (uncharacterized protein)
- tzn (tenzing norgay)

Palmitoyl-(protein) hydrolases (PHYD) (5):
Apt1, Bem46, CG33096, CG6567, Ppt1

Acyl-coa hydrolases (CHYD) (9):
- CG13771 (uncharacterized protein)
- CG1635 (uncharacterized protein)
- CG1638 (uncharacterized protein)
- CG16985 (uncharacterized protein)
- CG16986 (uncharacterized protein)
- CG1774 (uncharacterized protein)
- Hibch (3-hydroxyisobutyryl-CoA hydrolase)
- iPLA2-VIA (calcium-independent phospholipase A2 VIA)
- Ppt2 (Palmitoyl-protein Thioesterase 2)
